# PMC7825356-8844261.f3.docx-107-TGIF2LY TGIF2LY

Organism: Homo sapiens
Source: Enrichr library Rummagene transcription factors
Set type: gene sets mined from supplementary tables of open-access papers
Resource: https://rummagene.com/

Genes (46):
AMELX AMELY CCNE2 CDH17 CIBAR1 CNBD1 CYP7A1 DAZ1 DAZ2 DAZ3 DAZ4 DAZL DCAF4 DCAF4L1 DCAF4L2 DECR1 DPY19L4 ESRP1 FSBP INTS8 KDM5D LRRC69 MMP16 NBN NDUFAF6
NECAB1 NLGN4X NLGN4Y PCDH11X PCDH11Y PDP1 PIP4P2 PLEKHF2 RAD54B RBM12B RUNX1T1 SLC26A7 TBL1X TBL1Y TMEM64 TMEM67 TRIQK UBXN2B USP9Y UTY VIRMA

Study: PMC7825356
